vesicle distribution: abnormal
Candida albicans SC5314, Candida Genome Database phenotype annotations

The localization and placement of secretory, endocytic, or undefined vesicles within a cell or between separating cells.

Genes whose perturbation gives this phenotype (1):
- BNI1 (formin): null, homozygous diploid, classical genetics, specific defect in Golgi localization to the hyphal tip PMID:16855023
